# interleukin-4 receptor complex

Organism: Sus scrofa
Source: Gene Ontology annotations
Aspect: cellular component
Evidence codes: IEA electronic annotation

A protein complex that binds interleukin-4 (IL-4) and consists of an alpha chain that binds IL-4 with high affinity and a gamma common chain that also forms part of the interleukin-2 receptor.

Genes annotated directly: part of, IEA (4):
IL13RA1 IL2RG IL4 IL4R

Identifier: GO:0016516
Synonyms: IL-4 receptor complex
Parent terms: is a plasma membrane signaling receptor complex
